LINC00599
Homo sapiens, Enrichr library lncHUB lncRNA Co-Expression

Set type: genes whose expression correlates most with the named gene across public RNA-seq samples
Resource: https://amp.pharm.mssm.edu/lnchub/

Genes (100):
- ZDHHC22 (zDHHC palmitoyltransferase 22)
- ACTL6B (actin like 6B)
- GALNT13 (polypeptide N-acetylgalactosaminyltransferase 13)
- NRSN1 (neurensin 1)
- PIANP (PILR alpha associated neural protein)
- ASIC4 (acid sensing ion channel subunit family member 4)
- SLAIN1 (SLAIN family member 1)
- MAST1 (microtubule associated serine/threonine kinase 1)
- DNM3 (dynamin 3)
- GRIA3 (glutamate ionotropic receptor AMPA type subunit 3)
- MTSS2 (MTSS I-BAR domain containing 2)
- HRH3 (histamine receptor H3)
- ELFN2 (extracellular leucine rich repeat and fibronectin type III domain containing 2)
- TMOD2 (tropomodulin 2)
- STX1B (syntaxin 1B)
- SMIM45 (small integral membrane protein 45)
- SHISA7 (shisa family member 7)
- SH3GL2 (SH3 domain containing GRB2 like 2, endophilin A1)
- KCNJ9 (potassium inwardly rectifying channel subfamily J member 9)
- GRIK4 (glutamate ionotropic receptor kainate type subunit 4)
- PCDHGA1 (protocadherin gamma subfamily A, 1)
- APC2 (APC regulator of Wnt signaling pathway 2)
- GRIK2 (glutamate ionotropic receptor kainate type subunit 2)
- LRRTM2 (leucine rich repeat transmembrane neuronal 2)
- FXYD6 (FXYD domain containing ion transport regulator 6)
- CELF5 (CUGBP Elav-like family member 5)
- CDH10 (cadherin 10)
- SCD5 (stearoyl-CoA desaturase 5)
- SCRT1 (scratch family transcriptional repressor 1)
- DSCAM (DS cell adhesion molecule)
- POU6F1 (POU class 6 homeobox 1)
- GPM6A (glycoprotein M6A)
- APBA2 (amyloid beta precursor protein binding family A member 2)
- KCNC1 (potassium voltage-gated channel subfamily C member 1)
- VXN (vexin)
- KIF3C (kinesin family member 3C)
- ADGRB3 (adhesion G protein-coupled receptor B3)
- SCN1A (sodium voltage-gated channel alpha subunit 1)
- MEGF11 (multiple EGF like domains 11)
- CSPG5 (chondroitin sulfate proteoglycan 5)
- PHYHIPL (phytanoyl-CoA 2-hydroxylase interacting protein like)
- ELAVL3 (ELAV like RNA binding protein 3)
- CDK5R1 (cyclin dependent kinase 5 regulatory subunit 1)
- GPR162 (G protein-coupled receptor 162)
- PCDHGA3 (protocadherin gamma subfamily A, 3)
- B3GAT1 (beta-1,3-glucuronyltransferase 1)
- ASIC1 (acid sensing ion channel subunit 1)
- SEPTIN3 (septin 3)
- APBB1 (amyloid beta precursor protein binding family B member 1)
- BRSK2 (BR serine/threonine kinase 2)
- SCAMP5 (secretory carrier membrane protein 5)
- PCDHGA6 (protocadherin gamma subfamily A, 6)
- OLIG1 (oligodendrocyte transcription factor 1)
- PCDHGC5 (protocadherin gamma subfamily C, 5)
- TNR (tenascin R)
- ADAM22 (ADAM metallopeptidase domain 22)
- CLASP2 (cytoplasmic linker associated protein 2)
- JPH3 (junctophilin 3)
- SOX8 (SRY-box transcription factor 8)
- RTP5 (receptor transporter protein 5 (putative))
- CACNG8 (calcium voltage-gated channel auxiliary subunit gamma 8)
- KIF21B (kinesin family member 21B)
- GNAO1 (G protein subunit alpha o1)
- LRRTM3 (leucine rich repeat transmembrane neuronal 3)
- CACNG7 (calcium voltage-gated channel auxiliary subunit gamma 7)
- ATP6V1G2 (ATPase H+ transporting V1 subunit G2)
- MAP1A (microtubule associated protein 1A)
- ATCAY (ATCAY kinesin light chain interacting caytaxin)
- NCAM1 (neural cell adhesion molecule 1)
- NRXN1 (neurexin 1)
- PCDHGA10 (protocadherin gamma subfamily A, 10)
- MAP2 (microtubule associated protein 2)
- NRXN2 (neurexin 2)
- RTN1 (reticulon 1)
- SHD (Src homology 2 domain containing transforming protein D)
- LHFPL4 (LHFPL tetraspan subfamily member 4)
- GDAP1L1 (ganglioside induced differentiation associated protein 1 like 1)
- PCDHGB5 (protocadherin gamma subfamily B, 5)
- NLGN2 (neuroligin 2)
- CADM2 (cell adhesion molecule 2)
- LINGO1 (leucine rich repeat and Ig domain containing 1)
- ATAT1 (alpha tubulin acetyltransferase 1)
- NAP1L3 (nucleosome assembly protein 1 like 3)
- KIF3A (kinesin family member 3A)
- PCDHGA2 (protocadherin gamma subfamily A, 2)
- GRIA4 (glutamate ionotropic receptor AMPA type subunit 4)
- PDZD4 (PDZ domain containing 4)
- DSCAML1 (DS cell adhesion molecule like 1)
- DRP2 (dystrophin related protein 2)
- GRIA2 (glutamate ionotropic receptor AMPA type subunit 2)
- AMER2 (APC membrane recruitment protein 2)
- TMEM151B (transmembrane protein 151B)
- SNAP91 (synaptosome associated protein 91)
- PCDHGC4 (protocadherin gamma subfamily C, 4)
- RHBDL3 (rhomboid like 3)
- TNK2 (tyrosine kinase non receptor 2)
- CACNG2 (calcium voltage-gated channel auxiliary subunit gamma 2)
- TTC9B (tetratricopeptide repeat domain 9B)
- DNER (delta/notch like EGF repeat containing)
- RNF112 (ring finger protein 112)
